Set: PMC7830477 F7
Species: Homo sapiens
Database: Enrichr library PFOCR Pathways 2023
Study: PMC7830477
Set type: genes read from a pathway figure of a published paper
Resource: https://pfocr.wikipathways.org/

Genes (9):
CAT GPX1 GSR GSTP-PS GSTP1 GSTP2 HMOX1 NQO1 SOD1
